Organism: Caenorhabditis elegans
Source: Gene Ontology annotations
Aspect: molecular function
Evidence codes: IEA electronic annotation

Genes annotated directly (1):
- samt-1 (Molybdate-anion transporter): enables, IEA

GO term: molybdate ion transmembrane transporter activity
Enables the transfer of molybdate (MoO4 2-) ions from one side of a membrane to the other. Molybdate is the bivalent anion derived from molybdic acid.
Identifier: GO:0015098
Synonyms: molybdate transporter activity
Parent terms: is a transmembrane transporter activity
